GO term: regulation of rRNA stability
Species: Gallus gallus
Database: Gene Ontology annotations
Description: Any process that modulates the propensity of rRNA molecules to degradation. Includes processes that both stabilize and destabilize rRNAs.
Identifier: GO:0044357
Synonyms: regulation of ribosomal RNA stability
Parent terms: is a regulation of RNA stability; is a regulation of rRNA catabolic process
Aspect: biological process
Evidence codes: IEA electronic annotation

Genes annotated directly (1):
- DDX49 (DEAD-box helicase 49): involved in, IEA
